# MYDGF

Organism: Homo sapiens
Source: miEAA, miRTarBase mature

microRNAs (17):
- hsa-miR-1229-3p
- hsa-miR-1262
- hsa-miR-3134
- hsa-miR-451b
- hsa-miR-4534
- hsa-miR-4701-3p
- hsa-miR-4793-3p
- hsa-miR-508-5p
- hsa-miR-6081
- hsa-miR-6512-3p
- hsa-miR-661
- hsa-miR-6720-5p
- hsa-miR-6736-5p
- hsa-miR-6776-5p
- hsa-miR-766-3p
- hsa-miR-7703
- hsa-miR-8082
